Organism: Homo sapiens
Source: Harmonizome dataset GO Biological Process Annotations 2015
Set type: biological process

Genes (96):
ASXL1, ATXN3, ATXN3L, ATXN7, ATXN7L3, BABAM1, BAP1, BRCC3, COPS5, CYLD, EIF3F, ENY2, JOSD2, KAT2A, MYSM1, OTUB1, OTUB2, OTUD1, OTUD3, OTUD4, OTUD5, OTUD6A, OTUD7A, OTUD7B, OTULIN,
PSMD14, STAMBP, SUPT3H, TAF10, TNFAIP3, TRRAP, UCHL1, UCHL5, UIMC1, USP1, USP10, USP11, USP12, USP13, USP14, USP15, USP16, USP17L10, USP17L11, USP17L12, USP17L13, USP17L17, USP17L18, USP17L19, USP17L2,
USP17L20, USP17L21, USP17L22, USP17L5, USP18, USP19, USP2, USP20, USP21, USP22, USP24, USP25, USP26, USP28, USP29, USP3, USP30, USP31, USP32, USP33, USP34, USP35, USP36, USP37, USP38,
USP4, USP40, USP42, USP43, USP44, USP45, USP46, USP47, USP48, USP49, USP5, USP51, USP6, USP7, USP8, USP9X, USP9Y, VCPIP1, WDR48, YOD1, ZRANB1

Gene set: protein deubiquitination
The removal of one or more ubiquitin groups from a protein. (Gene Ontology, GO_0016579)
Link: http://amigo.geneontology.org/amigo/term/GO:0016579
